Organism: Mus musculus
Source: Gene Ontology annotations
Aspect: biological process
Evidence codes: IBA biological aspect of ancestor; IEA electronic annotation; ISO sequence orthology; ISS sequence or structural similarity

Genes annotated directly (8):
- Arhgap21 (Rho GTPase activating protein 21): involved in, IBA; ISO
- Cdc42 (cell division cycle 42): involved in, ISO
- Copg1 (coatomer protein complex, subunit gamma 1): involved in, ISO; IEA
- Nherf1 (NHERF family PDZ scaffold protein 1): involved in, IEA; ISO
- Pdcd10 (programmed cell death 10): involved in, ISO
- Ripor1 (RHO family interacting cell polarization regulator 1): involved in, ISS; IEA; ISO
- Stk25 (serine/threonine kinase 25 (yeast)): involved in, IEA; ISO
- Ywhaz (tyrosine 3-monooxygenase/tryptophan 5-monooxygenase activation protein, zeta polypeptide): involved in, IEA; ISO

GO term: establishment of Golgi localization
The directed movement of the Golgi to a specific location.
Identifier: GO:0051683
Synonyms: establishment of Golgi apparatus localization; establishment of Golgi body localization; establishment of Golgi localisation
Parent terms: is a Golgi localization; is a establishment of localization in cell; is a establishment of organelle localization
